Organism: Homo sapiens
Source: ChEA3 tissue library, breast
Content: genes co-expressed with the factor in samples of this tissue

Co-expressed genes (300):
RHOBTB2, MYO1E, MARVELD1, EFNB1, COL4A6, SIRPA, TRIM29, TNS4, FSTL3, TMBIM1, ETS2, RP1-20N18.10, GM2A, SH3PXD2B, DSE, ANXA8, LAMB1, TGFBR2, RAB7B, DGKA, IL4R, IFNGR1, SH3TC1, DUSP7, IL20RB,
BNC1, PITPNM3, ADAM21, EOGT, EHD2, KANK1, MYADM, PTK2B, KRT5, GALNT18, CD109, RNASE7, BMP1, BCL2L2, SERPINB5, VSIR, CH507-42P11.8, NDEL1, MAP4, SNX33, THSD1, MGAT1, ANXA8L1, KIAA0930, ALS2CL,
KRT6A, MPZL1, IL6R, SNAI2, VDR, IL17RA, MCC, SCPEP1, DLK2, MRTFA, EPAS1, CYP11B1, INPP5D, KDSR, IRF6, GPR87, FURIN, FKBP5, SH3D19, ATP2B4, SHC1, C1orf116, SLC12A4, TMTC1, CHST3,
ARHGEF4, MBD1, MOB3B, DSG2, ABLIM3, GJB5, B3GNT5, ABLIM1, ROS1, PPP1R14C, FKBP9, CLASP1, KRT17, RP1-292L20.2, HOXA2, ADAMTSL4, DSG3, IFNA7, GTPBP1, IFFO2, DUOX1, MRC2, HNRNPA1P33, TINAGL1, SMIM43,
LIMK2, AHNAK2, EGFLAM, SH3PXD2A, DUSP1, SERPINB8, C1RL, PNLIPRP3, SLC2A9, COL7A1, MMP28, SLC6A15, GSTP1, GALNT2, TP63, FADS3, FOSL2, RNF145, SKI, ADORA3, TMEM98, GNAL, PXDC1, SLC16A1, NSG1,
HDGFL1, MEF2D, KLF5, FAM181A, ARHGAP23, PALLD, CRTC2, TENT5B, NOTCH1, MAPKBP1, EVC, HTRA1, KHDC1P1, FAM90A11, A3GALT2, TSHZ3, SULT1E1, GPR153, LUZP1, PERP, CFAP144P2, ZBED2, MINK1, GML, IHH,
SMPD4P2, MTND4LP24, RNF217, RP11-137P24.5, RP11-408E5.6, GNAI1, RP11-679I18.4, RP11-3L10.3, RP11-419L9.1, EMP1, AVPI1, LAMA1, PPTC7, OR10C1, MBD3L4, CTC-479C5.6, AC018717.2, COL17A1, PSMC1P4, FMNL2, LAMB3, PTPRE, RP11-173E2.1, OR4C1P, MBD3L3,
PLXNA2, RP11-405F3.2, RP11-97O12.3, ATP6V0E1P2, POM121L8P, FAM25EP, RPSAP57, XTBD1P2, TAAR6, HNRNPA1P20, ZNF861P, BLCAP, FOXO1, CTSC, MTCO1P35, FBLL1, STAT6, TLL1, RP11-941H19.1, OR6D1P, SDCBP2, OSBPL5, HNRNPA1P35, OR5AU1, PLCH2,
MYC, LONRF2P2, SHISA6, TBC1D2B, CLMP, TMEM222, CEACAMP6, BMAL1, PRAMEF8, SLC20A2, MRGPRE, RASSF6, FGF11, LIMA1, RP11-49K24.5, SPATA31A1, PROP1, OR8A2P, RP11-710E1.1, OR5P3, PITX2, RPS3P7, HES3, WASF2, AC023908.1,
GSX2, XXBAC-B33L19.15, MIA-RAB4B, UCN3, HNRNPA1P2, ITGB4, AFAP1L1, TUBB2A, LYZL1, HOXA1, UGT1A2P, RP11-18B16.1, CALD1, OR7E66P, BHLHA9, PNMA6A, CSTA, HEPH, SLC32A1, JAG2, OR10AD1, RETSAT, GIT2, SLC25A45, OR10R3P,
RBM22P6, INO80B, ATP10D, PCDHGB7, MAGEB18, RP4-631H13.5, OR4C49P, FSCN1, OR7E104P, YBX3, CLSTN1, ZNF589, GSTA10P, DSC3, NTF4, FNDC4, GPX5, HNRNPA3P7, PHLDB2, KLHL29, PINK1, KCTD12, RP11-107G24.3, RPL5P7, TGM1,
LRRC8A, TRIM35, GNA15, ITPRIP, PRSS3P3, DENND2B, CRIPTOP5, GDF6, RP11-565J7.1, TMEM256-PLSCR3, SYNDIG1, RBAK-RBAKDN, ZNHIT1P1, CNN2, PLEKHG1, GRK5, NUTF2P8, HYAL2, CLIP2, KIF5A, CAVIN1, RAET1G, OR2L5, TRNP1, S100A2

Transcription factor: KLF13 (KLF transcription factor 13)
